Transcription factor: SRF (serum response factor)
Organism: Homo sapiens
Source: UniBind robust binding sites (part 1 of 4)
Method: ChIP-seq peaks with a well-placed motif match, within 1000 bases of a transcription start site; from most of the collection's experiments

Genes with a site, most supported first (8816):
ISG15, AL645608.1, CTNNBIP1, RNU5E-1, AL021155.5, PLOD1, CAP1, BCL10, ENSG00000223653, AC092807.3, ZNF644, MCL1, LOC107985203, TUFT1, AL365436.2, ENSG00000288925, DEGS1, LINC01132, RSU1, LOC105376435, EGR2, VCL, DUSP5, CFL1, MUS81,
AP001107.5, ANAPC15, SINHCAF, LIMA1, NR4A1, DGKH, CCNB1IP1, MIDEAS, FOS, ENSG00000259687, HSP90AA1, TICRR, NR2F2, PARN, PFN1, PTGES3L-AARSD1, RUNDC1, PTGES3L, MAP3K14, TSPOAP1-AS1, ACTG1, CNN2, IER2, TPM4, PLEKHG2,
FOSB, ENSG00000279407, BCL2L12, IRF3, ZNF547, TRAPPC2B, ENSG00000268133, ZNF548, ENSG00000269533, RAD51AP2, FOSL2, EGR4, PDCL3, FHL2, ACTR3, ACTR3-AS1, NDUFS1, EEF1B2, ENSG00000277502, AL022313.2, TADA3, ARPC4, ARPC4-TTLL3, RPL24, ENSG00000244119,
RNU6-726P, DIPK2A, TERC, Telomerase-vert, WDR1, ENSG00000289865, PDLIM5, ZSWIM6, ENSG00000288936, NR2F1, CDC25C, ENSG00000120709, ENSG00000289267, EGR1, GRK6, H2BC12, H2AC12, MIR3143, ZSCAN31, ENSG00000289467, ENSG00000290051, MTCH1, SRF, NCOA7, ABRACL,
RAET1K, SYNJ2, ACTB, AC006483.2, DLD, EGR3, SGK3, AC012564.1, SRRM1, PRKACB, ENSG00000271576, UBE2T, TMEM183A, TBCE, LOC124904559, PFKFB3, HACD1, HMX3, KAT5, FOSL1, ING4, AC125494.1, MYL6, VEZT, FGD6,
COG3, MAPKBP1, TLE3, ERI2, LYRM1, DCUN1D3, ALDOA, AC093512.1, TBC1D10B, ENSG00000288983, KATNB1, ENSG00000289182, MYL12A, AP005329.3, DAPK3, DNM2, MIR638, MIR4530, ENSG00000267348, MYADM, ENSG00000228323, RPS27A, CLHC1, DNAH7, BARD1,
SNHG31, CTDSP1, SP140L, ENSG00000288577, ENSG00000235214, EIF6, SMTN, SUN2, FILIP1L, WWTR1, WWTR1-AS1, MBNL1, MBNL1-AS1, NFXL1, HOMER1, ELL2, AC104123.1, TCF7, ENSG00000248996, PDLIM7, LINC01011, ABHD16A, MAPK14, COA1, MIR4657,
SBDS, SBDSP1, SND1, ENSG00000240790, ZYX, FAM131B-AS2, LOC101928087, ENSG00000289411, ENSG00000291077, STX12, AL020997.2, MOB3C, ENSG00000284882, GBP2, DIPK1A, ENSG00000289544, ATP1A1-AS1, PRKAB2, ENSG00000180867, AC242426.2, ZNF687, ZNF687-AS1, TRAF5, HK1, ZNF408,
ARHGAP1, SLC43A1, GSTP1, ITFG2-AS1, ENSG00000258325, EEF1AKMT1, RNASEH2B, RN7SL2, SHC4, EID1, MYO1E, RAB11A, FBRS, CAMTA2, AC004771.3, MBD1, RAB11B, MIR4999, RAB11B-AS1, MEGF8, ENSG00000286829, OST4, MEIS1, SUCLG1, ENSG00000289076,
MYH9, MYH9-DT, DNAL4, ATF4, HCLS1, NSG1, HPF1, AL158817.1, H2BC8, H2AC8, ENSG00000290055, ENSG00000253105, ENSG00000288583, TPM2, DENND1A, LINC02846, HUWE1, STK40, CPT2, OMA1, AL035411.3, AL162591.2, PBXIP1, LMNA, MIR9-1HG,
IER5, ENSG00000289589, ATF3, SMYD2, IL2RA, SORBS1, ENSG00000255400, CTNND1, PICALM, HIKESHI, MANSC1, ARHGAP9, MARS1, MICU2, ACIN1, C14orf119, FERMT2, AL352979.4, PPM1A, BBOF1, ENTPD5, ASB2, AC114546.2, NDUFAF1, SIN3A,
DET1, ENSG00000173867, E4F1, PRR14, SPAG7, AC004771.4, STAT5B, AC099811.5, LOC124904154, JMJD6, RN7SL342P, NDUFA11, VMAC, ENSG00000267314, ENSG00000267740, TMED1, C19orf38, ZSWIM4, CEACAM21, ZNF575, SAE1, PRPF31, TFPT, ENSG00000227938, EML4,
LINC01819, FTCD, TNRC6B, ENSG00000261202, LMCD1, ENSG00000227110, PCNP, RNF7, ENSG00000285558, PCOLCE2, RFC4, ENSG00000231770, TMEM165, G3BP2, ANXA3, SLC25A46, KCNMB1, KCNIP1-OT1, AGPAT4, ERV3-1, EIF3H, TYW2, MYC, GADD45G, ENSG00000285907,
ENSG00000289959, SNX12, ARID1A, ENSG00000290006, AL512408.1, GBP1, CCDC18, RABGAP1L, AL160004.1, WAC, ENSG00000254635, ZEB1-AS1, EPC1, MAT1A, ENSG00000291143, CYP2R1, PCF11, AC034102.6, PPP1R12A, PPP1R12A-AS1, GPR183, LOC101927702, PRMT2IP, HERPUD1, ANKRD40,
MRPL4, HNRNPL, SERTAD3, SLC1A5, AC008622.2, RRAS, ENSG00000268889, LOC124900530, HDLBP, SEPTIN2, RASSF2, RBM39, GRPEL1, GIN1, PPIP5K2, RAPGEF6, ENSG00000246323, LINC00240, ENSG00000287966, SNORD48, SNHG32, BAG2, ENSG00000226803, LATS1, TAGAP,
ENSG00000288845, LINC02577, NOM1, DGAT1, INCR1, ZBTB5, AKIRIN1, RPS8, AL592166.1, SNORD55, CIMAP3, GON4L, ENSG00000289581, CAPN2, TRIM17, COX20, BX323046.2, AC069547.2, ENSG00000229097, ADM, ENSG00000254554, IRAG1-AS1, E2F8, BANF1, EIF1AD,
TMEM123, TMEM123-DT, ITFG2, GLIPR1, RPL21, ENSG00000234772, ENSG00000275294, MTIF3, ENSG00000289827, ACTN1, INAFM2, FAM32A, BABAM1, ENSG00000269307, RTN2, TBC1D17, AKT1S1, ZNF628, ENSG00000269859, ZNF460, ENSG00000233143, FRG1BP, ENSG00000227245, LEF1-AS1, PTGER4,
ENSG00000289540, CAST, FAM13B, MCUR1, BTN2A1, H2BC11, PPP1R11, TREML2, SNHG5, AFG1L, LOC102723831, ZNF789, VGF, RPS20, SNORD54, ENSG00000253603, C8orf88, YWHAZ, HAUS6, GLIPR2, FRG1HP, SUSD1, ENSG00000225513, AL031293.1, RNU5D-1,
DDAH1, AC092807.2, AC099063.1, PHTF1, H2AC20, H2BC21, PTGS2, ENSG00000273129, TMEM63A, SDE2, ENSG00000289341, ARHGAP21, NLRP6, SLC35C1, ZFP91, ENSG00000255073, GDF3, CS, ENSG00000257303, YEATS4, TAOK3, CARS2, TRAJ24, TRAJ23, LRP10,
PAX9, ALDH6A1, LIN52, SNHG21, AC105339.6, PRM1, WDR81, MIR22HG, HEATR6, ENSG00000267416, TXNL1, ENSG00000279397, DHPS, ENSG00000285589, ENSG00000290058, ACTN4, SNRPA, ACTMAP, B9D2, TMEM91, TRAPPC6A, BLOC1S3, IMMT, AC009309.1, EIF2AK3,
EIF2AK3-DT, SPOPL, ENSG00000228043, STK16, GLB1L, ENSG00000268858, SEMA3G, IQCJ-SCHIP1, AC092943.2, ANTXR2, MIR3945HG, TRIM38, AGPAT1, TAP1, PSMB9, REV3L, TRAF3IP2-AS1, ENSG00000290835, RSBN1L, ENSG00000288882, KCNH2, LOC105379321, ENSG00000253266, ENSG00000215237, ENSG00000291185,
SAXO1, RRAGA, RNY1P15, SNHG7, MUL1, ECE1, RCC1, SNHG3, SNHG12, THRAP3, KIF2C, PLK3, LINC01776, HIPK1, HIPK1-AS1, SPRR2C, TRIM46, KRTCAP2, MUC1, GPATCH4, NDUFS2, FCER1G, MIR5187, RCSD1, AL031733.2,
PLA2G4A, LYPLAL1, LYPLAL1-DT, ENSG00000271220, ENSG00000224162, DEPP1, LDB3, FGFBP3, TBC1D12, EIF4G2, LOC101928053, LOC124902629, ENSG00000289919, ENSG00000273255, ZNHIT2, AP003068.3, ENSG00000278952, TCIRG1, ENSG00000289908, AP000808.1, PANX1, A2M, FAR2-AS1, SLC16A7, CORO1C,
LHFPL6, TEP1, LINC01629, IGHV4-34, NIPA2, AC018904.2, STX4, RPL26, ENSG00000263809, ENSG00000288750, SLFN13, GHDC, FZD2, WDR7, ENSG00000289254, CDC37, MIR1181, ZNF433-AS1, AP1M1, AC020911.3, NR2F6, GMFG, ZC3H4, KPTN, ENSG00000268061,
SLC27A5, ASXL2, CAPN13, ENSG00000289077, AC096669.1, HNMT, ENSG00000227946, AC021016.3, ENSG00000279322, PHF20, ENSG00000289445, Z95331.1, RNU6-1227P, TNIK, ENSG00000279673, GP5, ACOX3, HNRNPD, ENSG00000272677, LIN54, GUCY1B1, IPO11, MEF2C-AS1, AC114311.1, RNF5,
GPSM3, AKIRIN2, ULBP1, MRPL18, TCP1, CBLL1, CBLL1-AS1, CDK5, SLC4A2, ENSG00000225365, RNF19A, CKS2, SLC44A1, LRRC8A, WDR13, HDAC6, TEX13A, MTHFR, UBR4, EMC1-AS1, PIGV, SNORA73A, RPS27, ADK, NPM3,
SHOC2, BBIP1, PRDX3, SLC25A22, PANO1, OOSP1, PRSS23, BORCS5, LOH12CR2, ENSG00000255866, METTL25, CCDC59, PPTC7, SDSL, RNU4-2, LOC100420119, ZNF26, SPATA13, LCP1, INTS6-AS1, Y_RNA, WDR89, LOC105370532, XPO6, SLC2A4,
AC003688.2, ZNF561, ZNF561-AS1, ZNF562, PRKCSH, ODAD3, ECH1, SERTAD3-AS1, ZNF226, AC138470.2, PPP1R13L, ZNF543, ID2, ENSG00000289364, ACYP2, ENSG00000289065, CCDC88A, SMPD4, MZT2B, TANK, ENSG00000224467, DUSP19, NUP35, KLF7, MIR7845,
LOC124908064, AL158042.1, MAPRE1, RNA5SP490, ENSG00000288842, TIMP3, GCAT, CBX7, SUCLG2, SUCLG2-DT, MIR1284, TOPBP1, ENSG00000291042, LPP, LPP-AS2, LIAS, RPL9, UTP3, LNC-LBCS, CDKN1A, DINOL, TRAPPC3L, CALHM5, BCLAF1, LOC124901408,
AHR, LOC101927609, SNHG26, IGF2BP3, HSPB1, RBM28, RNU7-27P, ENSG00000245910, LINC00861, TOP1MT, PUF60, ENSG00000287222, ENSG00000289552, CDC37L1, CDC37L1-DT, NDUFB6, ENSG00000288771, BANCR, AL133477.3, AL359710.1, PPP2R3B, AL732314.6, TRAPPC2, FTX, PPIAP91,
RPL10, AC245140.2, MPP1, CLIC2, CAMTA1, ENSG00000237436, CAPZB, LINC01778, AGO3, TRIT1, HYI, HYI-AS1, SCP2, LINC02777, RPL5, CDC14A, EXTL2, AC104506.1, WNT2B, ENSA, LOC112268239, TPM3, SHC1, CKS1B, TSACC,
CCT3, CD48, METTL13, LOC105372937, LOC101927143, COG2, PTER, PIP4K2A, SVIL, BMS1, PPRC1, MXI1, TRUB1, EBF3, OR51A6P, KCNJ11, MADD, MED19, TMX2, TMX2-CTNND1, SPINDOC, IGHMBP2, MRPL21, RPS20P28, KLHL42,
MANSC4, AC009511.2, NEMP1, IGF1, CPAP, MTMR6, AL359880.1, TM9SF2, ENSG00000280734, AP4S1, STRN3, AL627171.1, ENSG00000282885, EIF2B2, FOXN3, AL139193.1, CYP46A1, LINC02285, LOC124903386, ZFYVE21, XRCC3, VPS18, RNU5A-1, SGF29, AC020765.2,
FBXL9P, TMEM208, ZFP1, GCSH, ENSG00000260643, ENSG00000284512, DLG4, SPACA3, RPL23, SNORA21, G6PC3, HEXIM2, ENSG00000224505, ERN1, ENSG00000289957, RPL38, AC110285.4, MYOM1, MIR133A1HG, ENSG00000265888, KDSR, KDSR-DT, ENSG00000266959, ENSG00000279590, FEM1A,
AC005523.1, HOOK2, MIR27A, MIR23A, MIR24-2, COLGALT1, ELL, ZNF93, ZNF708, ZNF599, ZNF790, SIRT2, NFKBIB, ENSG00000290031, ENSG00000268975, ENSG00000213904, ZNF283, POLR1G, ENSG00000267395, CCDC9, AC008532.1, ZNF841, ENSG00000249189, LENG8, LENG8-AS1,
AC010327.8, PPP1R12C, ZNF805, HS1BP3, PCBP1, PCBP1-AS1, ACTG2, DUSP2, SLC35F5, ARHGAP15, ENSG00000213160, PIKFYVE, VIL1, MFF, MFF-DT, MYL9, RAD18, RPL32, CCDC174, ATXN7, GBE1, ENSG00000289069, MIR6083, DVL3, EPHB3,
DHX15, CNGA1, SCD5, PLAC8, AC107067.1, ENSG00000183432, ING2, ING2-DT, ENSG00000289601, C5orf34, AC114956.1, SLC38A9, ENSG00000248884, NSA2, GFM2, AC020900.1, LOC107986453, LCP2, AC008429.3, ATXN1, ENSG00000229931, RIPOR2, ENSG00000289117, H2BC5, ENSG00000226314,
WHR1, DXO, HCG25, ENSG00000289975, ZBTB22, KCTD20, PXT1, C6orf89, MRPL2, KLC4, HSP90AB1, LMBRD1, SYNCRIP, SGK1, AKAP12, NUP42, TRGJP2, ENSG00000289177, GTF2IRD1P1, ENSG00000105793, ENSG00000280440, GARIN1B, GIMAP5, AP006545.3, PRKDC,
AL133410.2, C9orf40, TRUB2, COQ4, FUBP3, OFD1, CUL4B, MTM1, CCNL2, SSU72, SSU72-AS1, MIR4253, TENT5B, TAF12, AL360012.1, RNU11, MECR, SPOCD1, TRAPPC3, UTP11, HIVEP3, GPBP1L1, RAD54L, LOC101926907, LRRC40,
SRSF11, FUBP1, PKN2, PKN2-AS1, DPH5-DT, CFAP276, EPS8L3, REG4, RNVU1-14, AC245014.3, ENSG00000244619, LIX1L, RNVU1-6, ENSG00000233396, AC239799.2, TARS2, PCP4L1, TPR, ODR4, ZC3H11A, ZBED6, BROX, AIDA, LOC124904530, ZNF678,
GUK1, ENSG00000289057, MTR, UPF2, GHITM, CWF19L1, HSPA12A, UROS, GLRX3, RPLP2, CD81, RPS13, SPTY2D1, SVIP, AC006299.1, CAPRIN1, LOC101929918, C11orf96, KBTBD4, NDUFS3, TUT1, ENSG00000255508, SNORA57, CSKMT, ENSG00000255432,
C11orf98, MARK2, MALAT1, AP000769.2, PCNX3, NPAS4, ZDHHC24, ACTN3, SIDT2, VPS26B, NCAPD3, M6PR, ETV6, CDKN1B, MGST1, CMAS, INTS13, FGFR1OP2, SLC38A2, COX14, AC074032.1, CALCOCO1, HOXC5, MIR615, AC010201.3,
USP44, ENSG00000258230, POLR3B, KCTD10, SACS, SLC7A1, MRPS31, TPT1, ENSG00000170919, CDADC1, ENSG00000288743, ENSG00000250299, ENSG00000273784, PARP2, AL355075.4, RPPH1, TRAJ7, DHRS1, NOP9, HEATR5A, HEATR5A-DT, SEC23A, SEC23A-AS1, FKBP3, ZFYVE26,
FCF1, AREL1, TMED10, AL691403.2, FOXN3-AS1, CCNK, SETD3, ENSG00000289862, ARPP19, RAB27A, AC018926.2, MINDY2, MINDY2-DT, TPM1, CSNK1G1, PDCD7, ADPGK, ENSG00000286696, CLK3, AC100835.1, ENSG00000176700, ENSG00000291159, SNRPA1, SNRPA1-DT, CIAO3,
UQCC4, MRPS34, EME2, LINC00921, ENSG00000290183, CDIPT, CDIPTOSP, AC120114.2, PRDM7, AURKB, WSB1, UTP6, C17orf75, PEX12, NT5C3B, BRCA1, NBR2, NBR1, ENSG00000267002, ENSG00000267340, COX11, STXBP4, SUPT4H1, DHX40, BRIP1,
NOL11, ENSG00000227036, GRB2, MIR3678, AC100791.2, AC132872.1, LINC01970, SMCHD1, AC007922.3, RMP24, ENSG00000278986, VPS4B, AC012101.1, YIPF2, TIMM29, ZNF653, ENSG00000267477, GCDH, CHERP, AC008764.6, MYO9B, HAUS8, OCEL1, ZNF91, ERVE-5,
FFAR3, TBCB, POLR2I, ENSG00000279504, SARS2, MRPS12, PAK4, MAP3K10, PPFIA3, POLD1, TRAPPC12, RNASEH1, RNASEH1-DT, ENSG00000286905, NOL10, RN7SL832P, SF3B6, FAM228B, EIF2B4, SNX17, ENSG00000202344, ENSG00000272180, ENSG00000227361, SPRED2, PNO1,
DNAAF10, SNRNP27, INO80B, INO80B-WBP1, LOXL3, KRCC1, LMAN2L, SMPD4BP, MZT2A, RND3, WDR75, ENSG00000288866, CARF, WDR12, BCS1L, ZNF142, RNF25, STK36, DNAJB2, LINC01431, XKR7, ITSN1, CRYZL1, MORC3, AP000692.2,
ESS2, EIF3D, ENSG00000100101, NOL12, MTMR14, TMEM40, MIR4270, SGO1, ENSG00000231304, ZNF589, RPN1, ATP2C1, STAG1, STAG1-DT, CEP70, U2SURP, U2SURP-AS1, RAP2B, AC117394.2, ENSG00000289885, SLC33A1, ENSG00000284952, LOC105374174, FNDC3B, EXOC1,
STPG2, SLC39A8, TBCK, AIMP1, ZGRF1, LARP7, METTL14, METTL14-DT, RNY4P17, ICE1, ICE1-DT, ENSG00000237705, SREK1, AC025442.1, LYSMD3, PJA2, LMNB1, LMNB1-DT, ETF1, ENSG00000289155, ENSG00000286403, TCERG1, RBM22, RARS1, TSPAN17,
MIR4638, AL136361.1, CDKAL1, ENSG00000291338, H4C8, ENSG00000289447, ABT1, PRR3, GNL1, LSM2, NEU1, BRD2, UBR2, TBCC, CENPQ, MMUT, FAM135A, FAM135A-AS1, IBTK, ORC3, RARS2, FIG4, AK9, MTFR2, ENSG00000288714,
FBXO30, EPM2A-DT, MTRF1L, LINC02901, Z97205.1, POLR1F, SKAP2, HOXA5, ZMIZ2, CRCP, ENSG00000290090, EIF4EP4, GNG11, SMURF1, ORC5, DNAJB9, THAP5, LSMEM1, SMIM30, ENSG00000289630, ZC3HC1, LUC7L2, RNU6-842P, AP3M2, RNU6ATAC32P,
ELOC, OSGIN2, AC087439.2, PHF20L1, PTP4A3, PLEC, C8orf33, UHRF2, DCAF10, PABIR1, GSN, ZNF79, KYAT1, ENSG00000288841, TUBB4B, MBTPS2, ITGB1BP2, VWA1, LINC01770, RNF207, ENSG00000226944, ACOT7, AL031848.2, ENO1, ENO1-AS1,
CLCN6, RNU5E-4P, UBXN10, LINC00339, LINC01635, ENSG00000289694, SNRNP40, ZCCHC17, RLF, NFYC, PRDX1, NSUN4, MAGOH, MAGOH-DT, RPE65, ZRANB2, ZRANB2-DT, TAF13, AL356488.2, SCARNA2, AL450468.2, RSBN1, AL137856.1, TSPAN2, SEC22B,
LIX1L-AS1, RBM8A, ENSG00000280778, H3C13, VPS45, ENSG00000285184, MRPS21, TMEM79, SMG5, BCAN-AS2, UFC1, TMCO1, ENSG00000224358, KLHL20, DARS2, CENPL, TOR1AIP1, AL353708.3, CEP350, AL353708.1, RGS2-AS1, ENSG00000232296, PIK3C2B, RBBP5, RASSF5,
ENSG00000271680, TAF1A, TAF1A-AS1, MIA3, DRC8, ENSG00000272195, ZNF669, ENSG00000286747, OR11L1, AL513303.1, ACBD5, ZNF438, TMEM273, SUPV3L1, AIFM2, TBATA, BMS1P4-AGAP5, GLUD1P3, BMS1P4, ENSG00000290737, AL133481.1, SHLD2, GLUD1, BTRC, NOLC1,
TAF5, ITPRIP, GPAM, FAM204A, LINC00867, ATE1, ENSG00000226864, LINC02641, C10orf143, ENSG00000289518, RRAS2, HPS5, GTF2H1, MIR4487, CELF1, TMEM258, FEN1, MIR611, TMEM179B, AP001160.3, ZFTA, ESRRA, RASGRP2, NEAT1, ENSG00000289259,
ZNRD2, ENSG00000260233, BRMS1, TMEM134, RAB6A, AP002770.1, SERPINH1, INTS4, FAM76B, CEP57, CFAP68, FDXACB1, ENSG00000258529, NLRX1, ARHGEF12, ENSG00000289391, CHEK1, ENSG00000288907, AC007406.5, KDM5A, CCDC77, TAPBPL, CD27-AS1, LRRC23, C12orf57,
U47924.2, EMG1, PHB2, ENSG00000290146, PEX5, AC018653.1, ENSG00000255977, ALG10B, TWF1, ENSG00000269514, LMBR1L, TMBIM6, ATP5MC2, ENSG00000257477, DNAJC14, TMEM198B, RPS26, AC034102.3, ESYT1, USP15, MIR6125, CAND1, OSBPL8, ENSG00000257526, CRADD,
ENSG00000289510, ENSG00000287454, SLC25A3, PWP1, ISCU, SVOP, ENSG00000279630, MAPKAPK5, MAPKAPK5-AS1, ENSG00000292259, MAP1LC3B2, COX6A1, ENSG00000111780, LINC02985, VPS33A, ENSG00000256861, GOLGA3, MTRF1, ING1, PRECSIT, ENSG00000259060, RNASE6, OXA1L, OXA1L-DT, NGDN,
EMC9, PSMA6, DORIP1, ENSG00000258633, FANCM, MIS18BP1, ARF6, TTLL5, ERG28, GTF2A1, GTF2A1-AS1, RPS6KA5, GOLGA5, SNORD113-2, GPR132, TEDC1, SLC28A2-AS1, AC051619.11, USP8, RNU5B-1, MAP2K1, ADPGK-AS1, UBL7, UBL7-DT, FSD2,
JMJD8, WDR24, Z92544.2, TRAF7, SNORD60, SNHG19, ENSG00000281010, CLEC16A, SOCS1, GSPT1, MIR193BHG, ARL6IP1, ENSG00000260342, THUMPD1, UQCRC2, AC092119.2, PALB2, DCTN5, IL4R, AC106739.1, DCTPP1, ZNF668, KAT8, AC135050.5, ENSG00000260851,
DDX19B, ENSG00000260537, ATXN1L, TMEM231, AC025287.2, TAF1C, PITPNA, ASPA, TXNDC17, KIAA0753, LOC122526780, ELP5, CTDNEP1, ZBTB4, ENSG00000181222, MPDU1, MPDU1-AS1, CYB5D1, NAA38, LINC02090, POLDIP2, VMA12, ENSG00000258924, VTN, SARM1,
AC010761.5, PHF12, CCT6B, ZNF830, AC060766.4, MRM1, CDK12, ODAD4, VPS25, TMEM101, HROB, GRN, CCDC43, ENSG00000279879, MYL4, SNX11, SLC35B1, AC015795.1, TOB1, TOB1-AS1, ENSG00000290039, RNVU1-34, TACO1, MAP2K6, CASKIN2,
LLGL2, H3-3B, WBP2, BIRC5, CARD14, P4HB, SEC11C, AC010776.3, CIRBP, AP3D1, FZR1, MRPL54, YJU2, ENSG00000280247, ILF3, ILF3-DT, LDLR, ENSG00000267174, FBXW9, LYL1, WIZ, MIR1470, CCDC124, COPE, DDX49,
ZNF66, ZNF254, ZNF585B, SAMD4B, AC011445.2, RPS19, ARHGEF1, CIC, PVR, ERCC1, VASP, OPA3, SYMPK, ENSG00000279161, DACT3, SELENOW, SPHK2, RPL18, DBP, BAX, PNKP, ZNF350, ZNF614, ZNF701, ZNF160,
ZNF331, MBOAT7, TSEN34, ZNF579, ZNF581, ZNF580, ZNF460-AS1, ZNF256, ZBTB45, CHMP2A, UBE2M, ENSG00000267858, AC108488.1, ROCK2, AGBL5, AGBL5-AS1, GTF3C2, GTF3C2-AS2, RNA5SP89, LTBP1, THADA, LOC100422418, LOC107985767, ENSG00000289855, RAB1A,
BOLA3, BOLA3-DT, GGCX, VAMP8, KDM3A, CHCHD5, CLASP1, NIFK-AS1, GYPC, MCM6, LINC01931, TTC21B, PPIG, HAT1, ATF2, MIR933, AC096649.1, NFE2L2, AC079305.1, OSGEPL1, OSGEPL1-AS1, NDUFB3, HYCC2, TMEM237, AC007279.2,
LOC105373888, COPS7B, HES6, PER2, ENSG00000283635, SDCBP2, AP5S1, TRMT6, MCM8, ENSG00000286235, DSTN, GZF1, APMAP, AL035661.2, HM13-AS1, CDK5RAP1, ENSG00000288878, UQCC1, RPN2, TTI1, RPRD1B, CHD6, CTSA, NEURL2, LINC01524,
GNAS, LTN1, GET1, TRAPPC10, BCL2L13, ATP6V1E1, ZNF74, TOP3B, MYO18B, TOMM22, ENSG00000228274, RPL3, SNORD43, MIR1281, PMM1, POLDIP3, Z93241.1, RNU12, GTSE1, GTSE1-DT, TUBGCP6, ENSG00000288871, SYCE3, ATG7, OXSR1,
ZNF852, KLHDC8B, HYAL3, NAA80, AC096920.1, UQCC5, SELENOK, ENSG00000289063, ARF4, ENSG00000272146, AC093418.1, CGGBP1, C3orf38, TOMM70, LNP1, NFKBIZ, LINC01215, CD200R1L, MYLK, MRPL3, LOC105374114, ENSG00000289086, SERP1, EIF2A, PDCD10,
OPA1, EEF1A1P23, STX18, STX18-AS1, MSX1, JAKMIP1, C4orf50, JAKMIP1-DT, KIAA0232, TRMT44, PACRGL, TBC1D19, FAM114A1, MIR574, SLC30A9, CLOCK, ENSG00000272969, MRPL1, AFF1, MTTP, TRMT10A, RNU6-351P, GSTCD, INTS12, AP1AR,
ENSG00000260526, LINC01095, FBXW7, MIR4453HG, MIR4453, NAF1, CDKN2AIP, TPPP, ENSG00000289088, CCT5, ATPSCKMT, RIMOC1, ENSG00000177738, HMGN1P12, TNPO1, NREP, FEM1C, LYRM7, CTNNA1-AS1, APBB3, SLC35A4, MIR6831, TMCO6, DIAPH1, ENSG00000228737,
AC008676.1, BOD1, MAML1, TRIM41, RACK1, E2F3, ENSG00000289981, AL133268.3, H4C2, H1-2, H4C3, AL358933.1, ZSCAN16-AS1, PRRC2A, ENSG00000289375, CSNK2B, GPANK1, ENSG00000263020, FKBPL, PPT2, PPT2-EGFL8, LOC100507547, ENSG00000285085, AL645941.1, CUTA,
FKBP5, ENSG00000289911, CD109, COX7A2, TBX18, MED23, ENPP3, TBPL1, LOC128092253, PEX3, ADAT2, RNA5SP221, PPIL4, CHLSN, AP5Z1, RNF216, ZNF12, BZW2, ANLN, MATCAP2, NUDCD3, PPIA, VKORC1L1, DMTF1, DMTF1-AS1,
BET1, ATP5MF, ATP5MF-PTCD1, TRIM4, ENSG00000228393, PNPLA8, DOCK4, ZNF277, TNPO3, TPI1P2, CALD1, CYREN, AC083862.3, RNU6-223P, LOC728743, RBM33, FDFT1, AC069185.1, LYPLA1, AP001330.1, C8orf76, SQLE, SQLE-DT, EXOSC4, AC109322.1,
ENSG00000290230, RPL8, MIR6850, ZNF252P-AS1, ZNF252P, RIC1, MTAP, ENSG00000264545, C9orf72, APTX, CLTA, SHB, PRUNE2, TLE4, SPTLC1, IPPK, ZNF367, AL133477.2, ELP1, ABITRAM, ZBTB26, PTPA, AL161785.2, ENSG00000204055, ASB6,
FAM78A, MED27, TPRN, EXD3, NOXA1, MIR548AX, MSL3, PDHA1, ENSG00000289570, UXT, UXT-AS1, ZNF81, MAGED1, KANTR, AL591212.1, AL034397.2, HDAC8, ENSG00000285547, ENSG00000277922, SLC25A5, SLC25A5-AS1, STEEP1, HTATSF1, AGRN, AURKAIP1,
MRPL20-AS1, MORN1, RER1, WRAP73, CEP104, DFFB, PEX14, UBIAD1, MAD2L2, DNAJC16, FBLIM1, ENSG00000186301, CROCCP2, DDOST, HNRNPR, AUNIP, AL033528.2, TMEM222, PPP1R8, ENSG00000286433, PEF1, ENSG00000235790, AC114488.3, S100PBP, YARS1,
PHC2, AL139286.2, MRPS15, ZC3H12A, LITATS1, SNIP1, NDUFS5, ZMPSTE24, ENSG00000259943, LOC107984948, DYNLT4, BTBD19, ENSG00000290041, RNU5E-6P, UROD, HECTD3, MMACHC, CCDC163, TMEM69, MAST2, FOXD2, TTC39A, ORC1, PRPF38A, PARS2,
GADD45A, CRYZ, TYW3, SPATA1, GNG5, MTF2, TMED5, PSMA5, CEPT1, DRAM2, DDX20, LOC101928718, LRIG2, LRIG2-DT, RNVU1-19, AC253572.2, RNVU1-2A, ENSG00000289565, RNVU1-7, RNVU1-27, SF3B4, OTUD7B, VPS72, RFX5, RFX5-AS1,
ADAR, RIT1, METTL25B, ISG20L2, AIM2, SDHC, NUF2, RGS5, LOC127814295, TIPRL, ZBTB37, GAS5, DHX9, ENSG00000287808, CDC73, KIF21B, AL358473.1, PPP1R15B, ENSG00000288934, MDM4, EIF2D, C1orf74, RRP15, H3-3A, JMJD4,
SNAP47, ENSG00000280157, AL136379.1, H2AC25, H2BC26, URB2, TAF5L, RBM34, ENSG00000289114, ZNF672, TASOR2, PROSER2-AS1, MINDY3, GPR158, RAB18, AL450326.3, PPIF, PTEN, FRA10AC1, MMS19, UBTD1, OGA, KCNIP2-AS1, GBF1, ABLIM1,
ECHS1, BET1L, RIC8A, IRF7, PHLDA2, CTR9, ENSG00000286959, DNAJC24, DCDC1, ENSG00000227160, NAT10, IFTAP, RAG2, CLP1, LPXN, GLYATL1-AS1, OSBP, CCDC86, AP000777.2, CPSF7, SDHAF2, ENSG00000256591, BSCL2, TTC9C, HNRNPUL2,
HNRNPUL2-BSCL2, WDR74, RNU2-2, COX8A, ENSG00000256100, FKBP2, LOC114841035, EHD1, PPP2R5B, BATF2, FIBP, DRAP1, C11orf68, MIR6860, RPS6KB2, CDK2AP2, ENSG00000289343, ARHGEF17, C2CD3, PPME1, RPS3, SNORD15A, UVRAG, ENSG00000255507, PRCP,
DDIAS, TMEM126A, ENSG00000289465, RBM7, C11orf71, ENSG00000255663, TAGLN, RPS25, TRAPPC4, ENSG00000283704, H2AX, DPAGT1, ENSG00000289124, TLCD5, HSPA8, RAD52, DCP1B, TSPAN9, GAPDH, ENSG00000255966, USP5, RNU7-1, PTPN6, MAGOHB, KRAS,
LMNTD1, ENSG00000255968, MRPS35, ENSG00000256377, DNM1L, ALG10, PPHLN1, ZCRB1, PRKAG1, ENSG00000257389, SLC61A1, AAAS, SP1, RAB5B, RPL41, SPRYD4, MARCHF9, AC025165.5, GNS, MSRB3, TMBIM4, SAXO6, NUP107, LOC100507250, ZFC3H1,
THAP2, RAB21, AC133480.1, BBS10, NR2C1, LINC02410, LTA4H, HSP90B1, TTC41P, MIR3652, TXNRD1, NOPCHAP1, OAS3, PRKAB1, PRKAB1-AS1, MLEC, RSRC2, KNTC1, GTF2H3, EIF2B1, SLC15A4, ZNF140, PAN3, POMP, ENSG00000289569,
ENSG00000215515, N4BP2L2, WBP4, KBTBD6, KBTBD6-DT, SLC25A30, ENSG00000251015, LRRC63, FNDC3A, KPNA3, AL136301.1, MRPS31P5, COMMD6, DNAJC3, DNAJC3-DT, LIG4, NAXD, NAXD-AS1, UPF3A, CHD8, TOX4, RAB2B, BCL2L2, BCL2L2-PABPN1, ENSG00000258474,
SRP54, ENSG00000258704, PPP2R3C, PRORP, ENSG00000258790, FOXA1, FBXO33, LOC105370460, RTRAF, GCH1, SOCS4, WDHD1, SNAPC1, AL157997.1, PALS1, SIPA1L1, DPF3, ZNF410, BATF, SNW1, SLIRP-OT1, NRDE2, LYSET, MOAP1, ENSG00000259066
